Phenotype: sensitive to clotrimazole
Species: Schizosaccharomyces pombe
Database: PomBase single-locus phenotype annotations
Description: A phenotype observed in the vegetative growth phase of the life cycle in which cells show increased sensitivity to clotrimazole. Cells stop growing (and may die) at a concentration of clotrimazole that allows wild type cells to grow.
Identifier: FYPO:0002640
Synonyms: hypersensitive to clotrimazole; sensitive to clotrimazole during vegetative growth
Parent terms: is a increased sensitivity to chemical during vegetative growth

Genes whose perturbation gives this phenotype (116):
- aah3 (GPI-anchored glycosyl hydrolase family 13 protein): aah3delta (deletion, cell growth assay) PMID:22252817
- ada2 (SAGA complex subunit Ada2): ada2delta (deletion, cell growth assay) PMID:22252817
- apl5 (AP-3 adaptor complex subunit Apl5): apl5delta (deletion, cell growth assay) PMID:22252817
- apl6 (AP-3 adaptor complex subunit Apl6): apl6delta (deletion, cell growth assay) PMID:22252817
- apm1 (AP-1 complex subunit mu): apm1delta (deletion, cell growth assay) PMID:22252817
- apm3 (AP-3 adaptor complex subunit Apm3): apm3delta (deletion, cell growth assay) PMID:22252817
- aps3 (AP-3 adaptor complex subunit Aps3): aps3delta (deletion, cell growth assay) PMID:22252817
- aru1 (arginase Aru1): aru1delta (deletion, cell growth assay) PMID:22252817
- atg1802 (phosphatidylinositol-3,5-bisphosphate binding protein Atg1802): atg1802delta (deletion, cell growth assay) PMID:22252817
- atg4 (Atg8 deconjugator Atg4): atg4delta (deletion, cell growth assay) PMID:22252817
- bfr1 (plasma membrane brefeldin A efflux transporter Bfr1): bfr1delta (deletion, cell growth assay) PMID:16849797
- brl2 (histone H2B-K119 ubiquitin ligase complex (HULC) subunit, ubiquitin-protein ligase E3 Brl2): brl2delta (deletion, cell growth assay) PMID:22252817
- cat1 (plasma membrane arginine/lysine amino acid transmembrane transporter Cat1): cat1delta (deletion, cell growth assay) PMID:22252817
- cch1 (calcium channel protein Cch1): cch1delta (deletion, cell growth assay) PMID:22252817
- ccr1 (NADPH--hemoprotein reductase): ccr1delta (deletion, cell growth assay) PMID:32571823; ccr1-1 (amino_acid_mutation, Not assayed or wild type, cell growth assay) PMID:32571823
- ccr4 (CCR4-Not complex subunit Ccr4): ccr4delta (deletion, cell growth assay) PMID:22252817
- cdt2 (WD repeat protein Cdt2): cdt2delta (deletion, cell growth assay) PMID:22252817
- cgr1 (CGR1 family ribosome biogenesis protein): cgr1delta (deletion, cell growth assay) PMID:22252817
- cip2 (RNA-binding protein Cip2): cip2delta (deletion, cell growth assay) PMID:22252817
- coq12 (NADH-dependent flavin oxidoreductase): coq12delta (deletion, cell growth assay) PMID:22252817
- cph1 (Clr6 histone deacetylase-associated PHD protein-1 Cph1): cph1delta (deletion, cell growth assay) PMID:22252817
- cps3 (zinc finger protein Cps3): cps3delta (deletion, cell growth assay) PMID:22252817
- ctp1 (CtIP family endonuclease): ctp1delta (deletion, cell growth assay) PMID:22252817
- cys12 (cysteine synthase-like protein Cys12): cys12delta (deletion, cell growth assay) PMID:22252817
- dap1 (cytochrome P450 regulator Dap1): dap1delta (deletion, cell growth assay) PMID:22252817
- ddb1 (protein Ddb1): ddb1delta (deletion, cell growth assay) PMID:22252817
- dga1 (diacylglycerol O-acyltransferase Dga1): dga1delta (deletion, cell growth assay) PMID:22252817
- did4 (ESCRT-III subunit protein DID4): did4delta (deletion, cell growth assay) PMID:29856841
- dot2 (ESCRT-II subunit protein Dot2): dot2delta (deletion, cell growth assay) PMID:29856841
- dph6 (endoribonuclease): dph6delta (deletion, cell growth assay) PMID:22252817
- elp1 (elongator subunit Iki3): elp1delta (deletion, cell growth assay) PMID:22252817
- end4 (clathrin adaptor End4): end4delta (deletion, cell growth assay) PMID:22252817
- ent3 (ENTH/VHS domain-containing protein Ent3): ent3delta (deletion, cell growth assay) PMID:22252817
- erd101 (EXS domain-containing protein): erd101delta (deletion, cell growth assay) PMID:22252817
- erg4 (C-24(28) sterol reductase Erg4): erg4delta (deletion, cell growth assay) PMID:22252817
- gga22 (adaptin): gga22delta (deletion, cell growth assay) PMID:22252817
- git1 (C2 domain protein Git1): git1delta (deletion, cell growth assay) PMID:22252817
- git11 (heterotrimeric G protein gamma subunit Git11): git11delta (deletion, cell growth assay) PMID:22252817
- git3 (G-protein-coupled receptor Git3): git3delta (deletion, cell growth assay) PMID:22252817
- git5 (G protein beta subunit Git5): git5delta (deletion, cell growth assay) PMID:22252817
- gms1 (Golgi UDP-galactose transmembrane transporter Gms1): gms1delta (deletion, cell growth assay) PMID:22252817
- gpa2 (heterotrimeric G protein alpha-2 subunit Gpa2): gpa2delta (deletion, cell growth assay) PMID:22252817
- hel2 (ubiquitin-protein ligase E3): rqt1delta (deletion, cell growth assay) PMID:22252817
- hmt1 (vacuolar phytochelatin and glutathione S-conjugate ABC family transmembrane transporter Hmt1): hmt1delta (deletion, cell growth assay) PMID:16849797
- irc6 (recombination protein Irc6): irc6delta (deletion, cell growth assay) PMID:22252817
- iss9 (nuclear export factor): iss9delta (deletion, cell growth assay) PMID:22252817
- iws1 (transcription elongation factor complex subunit Iws1): iws1delta (deletion, cell growth assay) PMID:22252817
- kti12 (elongator complex-associated protein Kti2): kti12delta (deletion, cell growth assay) PMID:22252817
- lsd1 (histone demethylase SWIRM1): lsd1delta (deletion, cell growth assay) PMID:22252817
- lys9 (saccharopine dehydrogenase): lys9delta (deletion, cell growth assay) PMID:22252817
- mcl1 (DNA polymerase alpha accessory factor Mcl1): mcl1delta (deletion, cell growth assay) PMID:22252817
- med10 (mediator complex subunit Med10): med10delta (deletion, cell growth assay) PMID:22252817
- mrh5 (RNA helicase): mrh5delta (deletion, cell growth assay) PMID:22252817
- mug14 (adducin, involved in actin cytoskeleton organization): mug14delta (deletion, cell growth assay) PMID:22252817
- ngg1 (SAGA complex subunit Ngg1/Ada3): ngg1delta (deletion, cell growth assay) PMID:22252817
- ngl1 (peptide N-glycanase): ngl1delta (deletion, cell growth assay) PMID:22252817
- nog2 (ribosome export GTPase): nog2delta (deletion, cell growth assay) PMID:22252817
- osh41 (oxysterol binding protein): osh41delta (deletion, cell growth assay) PMID:22252817
- pal1 (protein Pal1): pal1delta (deletion, cell growth assay) PMID:22252817
- pap1 (DNA-binding transcription factor, oxidative stress-responsive Pap1/Caf3): pap1delta (deletion, cell growth assay) PMID:30181366
- pds5 (sister chromatid cohesion factor Pds5): pds5delta (deletion, cell growth assay) PMID:22252817
- pfl3 (DIPSY family glycoprotein): pfl3delta (deletion, cell growth assay) PMID:22252817
- pfl8 (glycoprotein): pfl8delta (deletion, cell growth assay) PMID:22252817
- pho2 (4-phosphoerythronate phosphatase/2-phosphoglycolate phophatase): pho2delta (deletion, cell growth assay) PMID:22252817
- pka1 (cAMP-dependent protein kinase catalytic subunit Pka1): pka1delta (deletion, cell growth assay) PMID:22252817
- pli1 (SUMO E3 ligase Pli1): pli1delta (deletion, cell growth assay) PMID:22252817
- ppk33 (serine/threonine protein kinase Ppk33): ppk33delta (deletion, cell growth assay) PMID:22252817
- ptl2 (triacylglycerol lipase): ptl2delta (deletion, cell growth assay) PMID:22252817
- pub1 (HECT-type ubiquitin-protein ligase E3 Pub1): pub1delta (deletion, cell growth assay) PMID:22252817; pub1delta (deletion, cell growth assay) PMID:24454826
- puf2 (pumilio family RNA-binding protein Puf2): puf2delta (deletion, cell growth assay) PMID:22252817
- pyp1 (protein tyrosine phosphatase Pyp1): pyp1delta (deletion, cell growth assay) PMID:26108447
- rad51 (RecA family recombinase RAD51): rad51delta (deletion, cell growth assay) PMID:22252817
- rad54 (DNA repair protein): rad54delta (deletion, cell growth assay) PMID:22252817
- rep2 (transcriptional activator MBF subunit Rep2): rep2delta (deletion, cell growth assay) PMID:22252817
- rho2 (Rho family GTPase Rho2): rho2delta (deletion, cell growth assay) PMID:22252817
- rkr1 (ubiquitin-protein ligase E3): rkr1delta (deletion, cell growth assay) PMID:22252817
- rnc1 (RNA-binding protein Rnc1): rnc1delta (deletion, cell growth assay) PMID:22252817
- rpl1101 (60S ribosomal protein uL5): rpl1101delta (deletion, cell growth assay) PMID:22252817
- rpl2001 (60S ribosomal protein eL20): rpl2001delta (deletion, cell growth assay) PMID:22252817
- rpl3202 (60S ribosomal protein eL32): rpl3202delta (deletion, cell growth assay) PMID:22252817
- rsa1 (ribosome assembly protein): rsa1delta (deletion, cell growth assay) PMID:22252817
- sdh1 (succinate dehydrogenase Sdh1): sdh1delta (deletion, cell growth assay) PMID:22252817
- sft1 (SNARE protein Sft1): sft1delta (deletion, cell growth assay) PMID:22252817
- sft2 (transport protein Sft2): sft2delta (deletion, cell growth assay) PMID:22252817
- sip1 (Pof6-interacting protein Sip1 AP-1 accessory protein): sip1delta (deletion, cell growth assay) PMID:22252817
- spo9 (ER farnesyl pyrophosphate synthetase Erg20): spo9delta (deletion, cell growth assay) PMID:22252817
- SPOM_SPAC1805.14 (uncharacterized protein): SPAC1805.14delta (deletion, cell growth assay) PMID:22252817
- SPOM_SPAC22F8.03C (uncharacterized protein): SPAC22F8.03cdelta (deletion, cell growth assay) PMID:22252817
- SPOM_SPAC24H6.10C (phospho-2-dehydro-3-deoxyheptonate aldolase): aro4delta (deletion, cell growth assay) PMID:22252817
- SPOM_SPAC56E4.07 (N-acetyltransferase): SPAC56E4.07delta (deletion, cell growth assay) PMID:22252817
- SPOM_SPAC57A10.08C (carboxylic ester hydrolase): SPAC57A10.08cdelta (deletion, cell growth assay) PMID:22252817
- SPOM_SPBC14F5.10C (ubiquitin-protein ligase E3): SPBC14F5.10cdelta (deletion, cell growth assay) PMID:22252817
- SPOM_SPCC1020.07 (pseudouridine-5'-phosphatase): SPCC1020.07delta (deletion, cell growth assay) PMID:22252817
- SPOM_SPCC1739.01 (zf-CCCH type zinc finger protein): SPCC1739.01delta (deletion, cell growth assay) PMID:22252817
- SPOM_SPCC297.05 (diacylglycerol-binding protein): SPCC297.05delta (deletion, cell growth assay) PMID:22252817
- SPOM_SPCC622.14 (GTPase-activating protein): SPCC622.14delta (deletion, cell growth assay) PMID:22252817
- SPOM_SPCC794.03 (thiamine transporter): SPCC794.03delta (deletion, cell growth assay) PMID:22252817
- spt8 (SAGA complex subunit Spt8): spt8delta (deletion, cell growth assay) PMID:22252817
- sst4 (ESCRT 0 complex subunit sst4): sst4delta (deletion, cell growth assay) PMID:29856841
- tfx1 (translin family protein): tfx1delta (deletion, cell growth assay) PMID:22252817
- the13 (acyl-CoA thioesterase): the13delta (deletion, cell growth assay) PMID:22252817
- trm61 (tRNA (m1A) methyltransferase complex catalytic subunit Trm61): trm61delta (deletion, cell growth assay) PMID:22252817
- tsp0 (tspO-like protein): tsp0delta (deletion, cell growth assay) PMID:22252817
- ubp8 (SAGA complex ubiquitin Ubp8): ubp8delta (deletion, cell growth assay) PMID:22252817
- uge1 (UDP-glucose 4-epimerase Uge1): uge1delta (deletion, cell growth assay) PMID:22252817
- ugp1 (UTP-glucose-1-phosphate uridylyltransferase): ugp1delta (deletion, cell growth assay) PMID:22252817
- vps1 (dynamin family protein Vps1): vps1delta (deletion, cell growth assay) PMID:22252817
- vps20 (ESCRT-III subunit protein VPS20): vps20delta (deletion, cell growth assay) PMID:29856841
- vps25 (ESCRT-II subunit protein VPS25): vps25delta (deletion, cell growth assay) PMID:29856841
- vps32 (ESCRT-III subunit protein Vps32): vps32delta (deletion, cell growth assay) PMID:22252817; vps32delta (deletion, cell growth assay) PMID:29856841
- vps36 (ESCRT-II subunit protein VPS36): vps36delta (deletion, cell growth assay) PMID:29856841
- vps45 (vacuolar sorting protein Vps45): vps45delta (deletion, cell growth assay) PMID:22252817
- wwm3 (protein wwm3): wwm3delta (deletion, cell growth assay) PMID:22252817
- yox1 (MBF complex corepressor Yox1): yox1delta (deletion, cell growth assay) PMID:22252817
- ypa1 (type 2A protein phosphatase regulator): ypa1delta (deletion, cell growth assay) PMID:22252817
- zhf1 (ER zinc importer, CDF family, Zhf1): zhf1delta (deletion, cell growth assay) PMID:22252817
